GO term: intramolecular hydroxytransferase activity
Species: Canis lupus familiaris
Database: Gene Ontology annotations
Description: Catalysis of the transfer of a hydroxyl group from one position to another within a single molecule.
Identifier: GO:0050486
Synonyms: intramolecular transferase activity, transferring hydroxy groups
Parent terms: is a intramolecular transferase activity
Child terms with annotated genes: hydroperoxy icosatetraenoate isomerase activity (1)
Aspect: molecular function
Evidence codes: IEA electronic annotation

Genes annotated directly (1):
- ALOXE3 (arachidonate lipoxygenase 3): enables, IEA
